HIST1H2BB
Homo sapiens, miEAA, miRTarBase mature

microRNAs (18):
hsa-miR-5693 hsa-miR-6815-5p hsa-miR-8057 hsa-miR-6839-3p hsa-miR-4507 hsa-miR-6802-5p hsa-miR-760 hsa-miR-146a-3p hsa-miR-196a-5p hsa-miR-6822-3p hsa-miR-3940-5p hsa-miR-4766-5p hsa-miR-1276 hsa-miR-6865-5p hsa-miR-6079 hsa-miR-629-5p hsa-miR-652-3p hsa-miR-34a-5p
